virion assembly (GO:0019068)
Mus musculus, miEAA, GO Annotations indirect mature

microRNAs (12):
mmu-miR-124-3p, mmu-miR-149-5p, mmu-miR-24-3p, mmu-miR-323-3p, mmu-miR-324-3p, mmu-miR-340-5p, mmu-miR-344d-3p, mmu-miR-344e-3p, mmu-miR-362-5p, mmu-miR-410-3p, mmu-miR-669i, mmu-miR-669j
